# MYL12B

Organism: Homo sapiens
Source: miEAA, NPInter mature

microRNAs (30):
- hsa-miR-100-3p
- hsa-miR-1206
- hsa-miR-1231
- hsa-miR-1299
- hsa-miR-145-3p
- hsa-miR-193b-3p
- hsa-miR-300
- hsa-miR-302a-3p
- hsa-miR-302b-3p
- hsa-miR-302c-3p
- hsa-miR-302d-3p
- hsa-miR-302e
- hsa-miR-320a-3p
- hsa-miR-320b
- hsa-miR-320c
- hsa-miR-320d
- hsa-miR-372-3p
- hsa-miR-373-3p
- hsa-miR-381-3p
- hsa-miR-499a-3p
- hsa-miR-516b-3p
- hsa-miR-518c-3p
- hsa-miR-520a-3p
- hsa-miR-520b-3p
- hsa-miR-520c-3p
- hsa-miR-520d-3p
- hsa-miR-520e-3p
- hsa-miR-622
- hsa-miR-655-3p
- hsa-miR-875-3p
